Organism: Homo sapiens
Source: Harmonizome dataset TISSUES Experimental Tissue Protein Expression Evidence Scores
Set type: tissue
Association: protein-tissue associations by integrating evidence from experimental studies
Measurement: association by data aggregation

Genes (58):
NPM1, FUS, OMG, NUCLEOLIN, TOMM20, HEXIM1, CELF2, MDM2, ZNF518B, NDUFA8, H2AC12, NBEA, ALYREF, RAMAC, MT3, BYSL, TRAP1, PDS5B, CNP, HSPA9, SERBP1, HNRNPA2B1, SF3A1, RPL10, CDK9,
ACOT7, SORT1, AKAP1, SRSF6, GAP43, TPPP, H3-4, ZC3H18, HDAC2, PSMD4, HNRNPC, HNRNPM, HNRNPK, DNPEP, COPS5, UBTF, MAP7, MARCHF10, LRPAP1, H3-3A, LMNA, RCN2, PSAT1, TMEM87A, UCHL1,
RBM8A, HMGB1, ENDOD1, KARS1, CMTM2, CPE, ME2, PPP3CA

Gene set: hippocampus
A curved elongated ridge that extends over the floor of the descending horn of each lateral ventricle of the brain and consists of gray matter covered on the ventricular surface with white matter; The hippocampus is a part of the temporal lobe, which has a well established role in learning, memory and emotion. (BRENDA Tissue and Enzyme Source Ontology, BTO_0000601)
